Disease: insulinoma
Species: Danio rerio
Database: Alliance of Genome Resources disease annotations
Description: A pancreatic cystadenoma that is characterized by the overproduction of insulin.
Identifier: DOID:3892
Synonyms: beta-cell adenoma; beta-cell adenomas; beta-cell tumor; insulinomas; insulinoma tumor suppressor gene locus; insulin-producing tumor of islet cells
Parent terms: is a pancreatic cystadenoma; is a Islet Cell Adenoma
Evidence codes: IEA electronic annotation

Associated genes (16):
- tgfa (transforming growth factor, alpha): marker via orthology, IEA based on TGFA (Hsa)
- insb (preproinsulin b): implicated via orthology, IEA based on INS (Hsa)
- rps15 (ribosomal protein S15): marker via orthology, IEA based on Rps15 (Rno)
- ins (preproinsulin): implicated via orthology, IEA based on INS (Hsa)
- slc2a2 (solute carrier family 2 member 2): marker via orthology, IEA based on SLC2A2 (Hsa)
- tgfb1b (transforming growth factor, beta 1b): marker via orthology, IEA based on TGFB1 (Hsa)
- adma (adrenomedullin a): marker via orthology, IEA based on ADM (Hsa)
- btc (betacellulin, epidermal growth factor family member): marker via orthology, IEA based on BTC (Hsa)
- admb (adrenomedullin b): marker via orthology, IEA based on ADM (Hsa)
- tgfb1a (transforming growth factor, beta 1a): marker via orthology, IEA based on TGFB1 (Hsa)
- cxcl12b (C-X-C motif chemokine ligand 12b): marker via orthology, IEA based on CXCL12 (Hsa)
- ncam1b (neural cell adhesion molecule 1b): marker via orthology, IEA based on NCAM1 (Hsa)
- cxcl12a (C-X-C motif chemokine ligand 12a): marker via orthology, IEA based on CXCL12 (Hsa)
- ncam1a (neural cell adhesion molecule 1a): marker via orthology, IEA based on NCAM1 (Hsa)
- cux1a (cut like homeobox 1a): marker via orthology, IEA based on CUX1 (Hsa)
- cux1b (cut like homeobox 1b): marker via orthology, IEA based on CUX1 (Hsa)
